# ceramide 1-phosphate transport

Organism: Macaca mulatta
Source: Gene Ontology annotations
Aspect: biological process
Evidence codes: IEA electronic annotation

The directed movement of a ceramide 1-phosphate into, out of or within a cell, or between cells, by means of some agent such as a transporter or pore.

Genes annotated directly: involved in, IEA (4):
- CERT1 (ceramide transporter 1)
- CPTP (ceramide-1-phosphate transfer protein)
- PLEKHA8 (pleckstrin homology domain containing A8)
- GLTP (glycolipid transfer protein)

Identifier: GO:1902389
Parent terms: is a phospholipid transport; is a ceramide transport
